Organism: Mus musculus
Source: MSigDB 2026.2.Mm, GO biological process

Members (11):
Alox15, Ccl11, Cd300lf, Fosl2, Il13, Il13ra1, Il13ra2, Il4ra, Jak1, Shpk, Stat6

Gene set: GOBP_RESPONSE_TO_INTERLEUKIN_13
response to interleukin-13
Exact source: GO:0035962
